histone isonicotinyllysine deisonicotinylase activity
Danio rerio, Gene Ontology annotations

Catalysis of the reaction: N(6)-isonicotinyl-L-lysyl-[protein] + H2O = isonicotinate + L-lysyl-[protein].

Identifier: GO:0140229
Parent terms: is a histone modifying activity
Aspect: molecular function
Evidence codes: ISS sequence or structural similarity

Genes annotated directly (1):
- hdac3 (histone deacetylase 3): enables, ISS
